Organism: Mus musculus
Source: miEAA, miRPathDB GO Biological process mature

microRNAs (3):
- mmu-miR-135b-5p
- mmu-miR-135a-5p
- mmu-miR-133b-3p

microRNA set: epithelium development
